# peptidoglycan transmembrane transporter activity

Organism: Homo sapiens
Source: Gene Ontology annotations
Aspect: molecular function
Evidence codes: IDA direct assay; IEA electronic annotation; ISS sequence or structural similarity

Enables the transfer of peptidoglycans, a class of glycoconjugates found in bacterial cell walls, from one side of a membrane to the other.

Genes annotated directly (2):
- SLC15A3 (solute carrier family 15 member 3): enables, ISS; IEA
- SLC15A4 (solute carrier family 15 member 4): enables, IDA PMID:25238095; IDA PMID:29224352

Identifier: GO:0015647
Synonyms: murein transporter activity
Parent terms: is a macromolecule transmembrane transporter activity; is a carbohydrate derivative transmembrane transporter activity
